L-serine ammonia-lyase activity
Schizosaccharomyces pombe, Gene Ontology annotations

Catalysis of the reaction: L-serine = pyruvate + NH4+.

Identifier: GO:0003941
Synonyms: L-serine deaminase activity; L-serine hydro-lyase (deaminating) activity
Parent terms: is a ammonia-lyase activity
Aspect: molecular function
Evidence codes: IBA biological aspect of ancestor; IDA direct assay; IEA electronic annotation

Genes annotated directly (1):
- sry1 (serine racemase Sry1): enables, IDA PMID:19155267; IDA PMID:19640845; IEA; IBA
